Organism: Mus musculus
Source: miEAA, GO Annotations indirect mature

microRNAs (24):
mmu-miR-297b-3p, mmu-miR-466n-3p, mmu-miR-466p-3p, mmu-miR-1960, mmu-miR-466a-3p, mmu-miR-148a-3p, mmu-miR-466l-5p, mmu-miR-148b-3p, mmu-miR-466c-3p, mmu-miR-466b-3p, mmu-miR-467g, mmu-miR-124-3p, mmu-miR-466d-5p, mmu-miR-466o-3p, mmu-miR-669m-3p, mmu-miR-1b-5p, mmu-miR-201-5p, mmu-miR-152-3p, mmu-miR-466m-3p, mmu-miR-466d-3p, mmu-miR-466k, mmu-miR-466e-3p, mmu-miR-466i-5p, mmu-miR-125b-2-3p

microRNA set: cell cycle G1/S phase transition (GO:0044843)
